# LAMA4

Organism: Homo sapiens
Source: Harmonizome dataset Pathway Commons Protein-Protein Interactions
Set type: interacting protein
Association: protein-protein associations from low-throughput or high-throughput protein-protein interaction data
Measurement: association by data aggregation

laminin, alpha 4. Laminins, a family of extracellular matrix glycoproteins, are the major noncollagenous constituent of basement membranes. They have been implicated in a wide variety of biological processes including cell adhesion, differentiation, migration, signaling, neurite outgrowth and metastasis. Laminins are composed of 3 non identical chains: laminin alpha, beta and gamma (formerly A, B1, and B2, respectively) and they form a cruciform structure consisting of 3 short arms, each formed by a different chain, and a long arm composed of all 3 chains. Each laminin chain is a multidomain protein encoded by a distinct gene. Several isoforms of each chain have been described. Different alpha, beta and gamma chain isomers combine to give rise to different heterotrimeric laminin isoforms which are designated by Arabic numerals in the order of their discovery, i.e. alpha1beta1gamma1 heterotrimer is laminin 1. The biological functions of the different chains and trimer molecules are largely unknown, but some of the chains have been shown to differ with respect to their tissue distribution, presumably reflecting diverse functions in vivo. This gene encodes the alpha chain isoform laminin, alpha 4. The domain structure of alpha 4 is similar to that of alpha 3, both of which resemble truncated versions of alpha 1 and alpha 2, in that approximately 1,200 residues at the N-terminus (domains IV, V and VI) have been lost. Laminin, alpha 4 contains the C-terminal G domain which distinguishes all alpha chains from the beta and gamma chains. The RNA analysis from adult and fetal tissues revealed developmental regulation of expression, however, the exact function of laminin, alpha 4 is not known. Tissue-specific utilization of alternative polyA-signal has been described in literature. Alternative splicing results in multiple transcript variants encoding distinct isoforms. [provided by RefSeq, Aug 2011] (NCBI Entrez Gene Database, 3910)

Genes (23):
APC, ATF7IP, BRD7, COPS6, EEF1A1, FHL1, FYN, GAPDH, ITGA3, ITGA5, ITGB1, ITGB3, LRIF1, MED31, PTN, RIF1, RTN4, SUMO2, TP53, TUBB2A, UBR1, UNC119, ZHX1

Link: http://www.ncbi.nlm.nih.gov/gene/3910
